Set: PMC8020666-pnas.2015855118.sd05.xlsx-LPS 24 AAM-Ensemble Gene Id IRF6
Species: Homo sapiens
Database: Enrichr library Rummagene transcription factors
Study: PMC8020666
Set type: gene sets mined from supplementary tables of open-access papers
Resource: https://rummagene.com/

Genes (208):
RAD9B, SCIMP, NHSL1, PSMD4, ICOSLG, CPEB3, GDPD1, CEP85L, BIRC3, TRIM14, EPX, GAS7, ESYT1, LRRC25, PCBP4, STARD10, KLHL36, NT5M, ASPRV1, ABCA2, EDAR, NINJ2, MACROH2A1, RAB9A, CP,
DUS2, NQO2, AOAH, EPHX2, ANKZF1, ALCAM, SYK, MYBPHL, NIPSNAP3B, MPZL3, IPPK, KCNT1, ETHE1, CXCL3, EIF2AK4, DNASE1L1, CNPY2, CTSC, TNNT2, METTL6, RO60, RRP36, RCVRN, ATP10B, SRA1,
ABCB6, RET, ING5, NOD1, WDFY2, CCNF, TM7SF3, PSTPIP2, GGT7, CYB561, CMTM7, SH2D5, FARS2, ARHGEF6, RAB3A, PIK3R5, LPCAT4, EDN1, NIPSNAP3A, PLD6, SCAMP3, GPC1, SERPINB2, CXCL2, FAS,
POPDC2, MKNK1, FTCD, GNG4, MYH3, SLC35A4, NTN4, GFOD1, ALDH2, CXCL5, SDF4, CXCL1, TXNDC17, IGF2BP3, ABCC4, MED11, AMDHD2, SLAMF9, ZDHHC14, PPP1R35, TMTC4, ZMIZ2, FAH, CYP3A5, ARHGEF28,
EIF2AK3, CHRD, PGLYRP4, EAF1, MRC2, RPS6KC1, MYRF, RAB7A, SENP2, TOLLIP, CREB3L1, ZNF609, DAAM1, EMP3, RUNDC3A, ATP6V0C, TP53BP2, TEKT2, PRRT4, FHIP2B, CEP85, OSMR, ATP6V0D1, ANP32CP, IL21R,
COPRS, RALGAPA2, NCAM1, ABR, NRXN2, MAP3K6, SYN1, TNIP2, SUPT4H1, RELT, STIM1, OSBPL8, SENP7, FERMT3, ARF4, NXPH4, UNC5D, PSTPIP1, SCAMP5, ARFGAP3, SLA, GOLIM4, ANP32A, AKT3, FRYL,
BLVRB, AZIN1, ATOSA, OR6N1, RBM44, NT5DC1, CEPT1, TNFAIP3, ADGRA2, SLC15A3, NOL4L, CTSH, LGMN, SYNGR2, SLC25A27, LAMB3, MYO7B, PTPA, SERPINB8, SP4, KIT, DRC7, ITGA9, MXD4, DENND5A,
CXCL6, CYP39A1, SLC22A4, COCH, IGSF8, TMEM138, FLOT2, CD82, GJC3, CLPTM1L, TMEM212, ADM, MROH7, MAGI1, STXBP6, KAT2A, ADAM9, CCL22, SORT1, SLC45A3, SELENOP, TARBP1, TPST1, IMPDH1, GPR108,
GLRB, TDRD6, APBB3, GUCY1A1, MEPCE, PODXL2, IGSF10, CDHR2
